# immunodeficiency 18

Organism: Rattus norvegicus
Source: Rat Genome Database disease ontology annotations
Evidence codes: ISO sequence orthology

A primary immunodeficiency disease characterized by onset in infancy or early childhood of recurrent infections with variable severity that has material basis in homozygous or compound heterozygous mutation in the CD3E gene on chromosome 11q23.3.

Genes annotated directly (1):
- Cd3e (CD3 epsilon subunit of T-cell receptor complex): ISO from OMIM; ISO from ClinVar PMID:15546002

Identifier: DOID:0111971
Synonyms: CD3-epsilon deficiency; IMD18; immunodeficiency due to defect in CD3-Epsilon
Parent terms: is a autosomal recessive disease; is a primary immunodeficiency disease
